EN2 (engrailed homeobox 2)
Homo sapiens, ChEA3 tissue library, adipose

Content: genes co-expressed with the factor in samples of this tissue

Co-expressed genes (300):
CT45A10, PASD1, FAM133A, MAGEA3, RP11-402P6.12, PRAME, MAGEA12, MAGEA10, CSAG1, CYP2S1, MAGEC2, IGHVII-44-2, MAGEA11, MAGEA2, MRPL45P1, SAGE1, MAGEA6, GAGE12F, GAGE12G, TYRP1, CT45A5, VENTXP5, EEF1A2, LHX1, NR1H4,
MAGEA1, KRT81, NKX2-4, CSAG2, HS6ST3, MCIDAS, TUFMP1, GAGE12C, GAGE12D, CSAG4, NKX2-6, HOMER2P1, PAGE1, GAGE2A, TPTE, CD44, CTD-2134P3.2, SLC27A6, MAGEC1, HS6ST2, KRT86, TP53TG3C, CT83, DLK1, GAGE2E,
PIEZO2, IGHV7-40, TSPY5P, GAGE13, DSCR4, FBXL21P, MAGEA2B, MEIOB, CT45A1, CIMIP2C, PRDM13, CYP26A1, ENPP7, DSCR8, FOXR2, MDK, CH17-53B9.2, RP11-215A19.2, STRA6, AC133551.1, LZTS1, CACNG6, NPBWR1, NEFH, NLRP4,
CT45A3, MGAT5B, GAGE1, COLEC10, IGHVII-33-1, TMEM82, FAM8A2P, L1CAM, TRPA1, HTR7, RP11-570J4.1, SPANXD, CFHR4, DGAT2L7P, PLEKHG4B, DRD2, FZD9, MAGEA5P, PPM1E, TEX13C, GAGE12J, RP11-341D18.2, CXorf49, CXorf49B, CCNJL,
TOX2, STMN3, CELSR1, SSX6P, C1QL1, UGT3A2, IGHVIII-38-1, RP11-167P23.2, NF1P10, TFAP2A, SPANXB1, TAS2R38, NEUROG2, C1QL4, ITGA3, PKM, COX6CP13, DNER, GTSF1, NPTX1, RP11-114H23.3, TNFSF11, SLC25A24P2, ETV4, SPANXA1,
SPANXA2, BAGE5, IGHV3-47, NXF2, XAGE1A, SPANXC, TDRD9, GDF1, IGSF3, RP11-408E5.4, GBX1, ACY3, VANGL2, ABCC4, RP11-462H3.2, HYOU1, RXFP3, ARL14EPL, NOTUM, IGHV3-38, POU4F1, CBX2, IGHV3-41, GAGE10, CH17-60O17.1,
RP11-313M3.1, RP11-540B6.3, ALX4, SEPTIN4, HSPA5, PDZD4, AC103563.4, LYPD6B, GABRA2, TGM2, HOXC13, CACNG4, NFYAP1, C4B_2, GAPDHP14, RP1-273G13.2, RHOBTB3, DLL3, HTR2C, HSPA9, CSAG3, BAGE2, TUBA3C, AC103563.3, RP11-540B6.2,
ADGRE1, DUX4L35, CACNG7, CFAP77, IGHV3-36, HSP90AB1, HPS3, ASNSP1, ITGA2, OOEP, OSMR, SYNGR3, AC005336.5, OR52E6, F12, ADRA1D, HOXD13, FTLP12, FAM169A, RAC1P9, RPS6P8, CLPSL2, B3GNT3, IL6ST, HERC2P10,
SEL1L3, FLNA, WNT6, KRT8P7, ENO1, HCN2, NBPF6, CT45A8, HPCAL1, RP11-811I15.1, BAZ1B, PDIA4, CCNA1, ESX1, NPY, ZNF853, MAP3K9, GABRA3, KCNH3, AGRN, TUBB, CT47A7, DUSP9, PODXL2, CH17-60O17.11,
IGHVII-44-2D, CERS1, GZMM, MAP7D2, CCNO, DNAAF3, COL26A1, CT55, SFRP1, TES, NECTIN1, QRFPR, RNF212, ICAM5, OR7E122P, TEX19, HLA-A, CTBP2P1, AC103563.2, RP11-402P6.13, SLC45A2, GBX2, PRNP, IGHV1-45, RMI2,
NBPF4, CEACAM18, GALNT9, CT45A9, DLK2, EPOP, TM9SF2, ANKRD63, NOX3, DAP, TP53TG3F, NSUN7, GANAB, F7, RP11-34H11.3, SCG2, DLX4, SULT4A1, RPRML, AHCYP8, CHGB, OR51B4, PLAAT4, RARB, B4GALNT4,
DHDH, ENTPD8, XAGE3, APBA2, APOBEC3F, MARCKSL1, ODAD4, CYB5B, SYNGR1, FAM43B, RP11-411G2.1, KISS1, TERT, DEPDC1B, CNNM1, ACOT7, FOXRED2, KRT8P30, NSUN2, LAPTM4B, CCT5, IGLON5, RNF145, CCNB1, SEPTIN8
